Organism: Homo sapiens
Source: DisGeNET, curated associations
Class: Mental or Behavioral Dysfunction

Associated genes (79):
- SLC6A4 (solute carrier family 6 member 4): score 0.52; CTD, PSYGENET; 4 papers
- COMT (catechol-O-methyltransferase): score 0.51; CTD, PSYGENET; 3 papers
- HTR2A (5-hydroxytryptamine receptor 2A): score 0.51; CTD; 1 papers
- S100B (S100 calcium binding protein B): score 0.50; CTD; 2 papers
- BDNF (brain derived neurotrophic factor): score 0.34; CTD; 2 papers
- HTR1A (5-hydroxytryptamine receptor 1A): score 0.32; PSYGENET; 2 papers
- CACNA1C (calcium voltage-gated channel subunit alpha1 C): score 0.31; CTD; 4 papers
- GSK3B (glycogen synthase kinase 3 beta): score 0.31; CTD; 1 papers
- NTRK2 (neurotrophic receptor tyrosine kinase 2): score 0.31; CTD; 1 papers
- DISC1 (DISC1 scaffold protein): score 0.31; PSYGENET; 1 papers
- AANAT (aralkylamine N-acetyltransferase): score 0.30; PSYGENET; 1 papers
- ADCY2 (adenylate cyclase 2): score 0.30; CTD; 1 papers
- ADD3 (adducin 3): score 0.30; CTD; 1 papers
- GRK3 (G protein-coupled receptor kinase 3): score 0.30; CTD; 1 papers
- ANK3 (ankyrin 3): score 0.30; CTD; 3 papers
- CACNA1D (calcium voltage-gated channel subunit alpha1 D): score 0.30; CTD; 1 papers
- CD47 (CD47 molecule): score 0.30; CTD; 1 papers
- AKR1C4 (aldo-keto reductase family 1 member C4): score 0.30; CTD; 1 papers
- NCAN (neurocan): score 0.30; CTD; 1 papers
- DRD1 (dopamine receptor D1): score 0.30; CTD; 1 papers
- DRD5 (dopamine receptor D5): score 0.30; CTD; 1 papers
- GAD1 (glutamate decarboxylase 1): score 0.30; CTD; 1 papers
- GAD2 (glutamate decarboxylase 2): score 0.30; CTD; 1 papers
- GRIK2 (glutamate ionotropic receptor kainate type subunit 2): score 0.30; CTD; 1 papers
- GRIK4 (glutamate ionotropic receptor kainate type subunit 4): score 0.30; PSYGENET; 1 papers
- GRIN2A (glutamate ionotropic receptor NMDA type subunit 2A): score 0.30; CTD; 1 papers
- NR3C1 (nuclear receptor subfamily 3 group C member 1): score 0.30; CTD; 1 papers
- GSK3A (glycogen synthase kinase 3 alpha): score 0.30; CTD; 1 papers
- INS (insulin): score 0.30; CTD; 1 papers
- ITIH1 (inter-alpha-trypsin inhibitor heavy chain 1): score 0.30; CTD; 1 papers
- MAOA (monoamine oxidase A): score 0.30; PSYGENET; 1 papers
- MTHFR (methylenetetrahydrofolate reductase): score 0.30; CTD; 1 papers
- NCAM1 (neural cell adhesion molecule 1): score 0.30; PSYGENET; 1 papers
- NDUFV2 (NADH:ubiquinone oxidoreductase core subunit V2): score 0.30; CTD; 1 papers
- NTRK1 (neurotrophic receptor tyrosine kinase 1): score 0.30; CTD; 1 papers
- PC (pyruvate carboxylase): score 0.30; CTD; 1 papers
- PDE4B (phosphodiesterase 4B): score 0.30; CTD; 1 papers
- SERPINA1 (serpin family A member 1): score 0.30; CTD; 1 papers
- POMC (proopiomelanocortin): score 0.30; CTD; 2 papers
- POU3F2 (POU class 3 homeobox 2): score 0.30; CTD; 1 papers
- RELN (reelin): score 0.30; CTD; 3 papers
- PVALB (parvalbumin): score 0.30; CTD; 1 papers
- RPS6KA2 (ribosomal protein S6 kinase A2): score 0.30; CTD; 1 papers
- SCN2A (sodium voltage-gated channel alpha subunit 2): score 0.30; CTD; 1 papers
- SLC5A3 (solute carrier family 5 member 3): score 0.30; CTD; 1 papers
- SNAP25 (synaptosome associated protein 25): score 0.30; CTD; 1 papers
- SP4 (Sp4 transcription factor): score 0.30; CTD; 1 papers
- SRPK2 (SRSF protein kinase 2): score 0.30; CTD; 1 papers
- STK4 (serine/threonine kinase 4): score 0.30; CTD; 1 papers
- TAC1 (tachykinin precursor 1): score 0.30; CTD; 1 papers
- TACR1 (tachykinin receptor 1): score 0.30; CTD; 1 papers
- TRPC3 (transient receptor potential cation channel subfamily C member 3): score 0.30; CTD; 1 papers
- TRPM2 (transient receptor potential cation channel subfamily M member 2): score 0.30; CTD; 1 papers
- TSHB (thyroid stimulating hormone subunit beta): score 0.30; CTD; 1 papers
- BHLHE40 (basic helix-loop-helix family member e40): score 0.30; CTD; 1 papers
- KMO (kynurenine 3-monooxygenase): score 0.30; PSYGENET; 1 papers
- FADS2 (fatty acid desaturase 2): score 0.30; CTD; 1 papers
- ZNF592 (zinc finger protein 592): score 0.30; CTD; 1 papers
- TRANK1 (tetratricopeptide repeat and ankyrin repeat containing 1): score 0.30; CTD; 1 papers
- HDAC5 (histone deacetylase 5): score 0.30; CTD; 1 papers
- CPLX2 (complexin 2): score 0.30; CTD; 1 papers
- CPLX1 (complexin 1): score 0.30; CTD; 1 papers
- NTNG1 (netrin G1): score 0.30; CTD; 1 papers
- SHANK2 (SH3 and multiple ankyrin repeat domains 2): score 0.30; CTD; 1 papers
- RIMS1 (regulating synaptic membrane exocytosis 1): score 0.30; CTD; 1 papers
- SSBP2 (single stranded DNA binding protein 2): score 0.30; CTD; 1 papers
- TENM4 (teneurin transmembrane protein 4): score 0.30; CTD; 1 papers
- PLEKHO1 (pleckstrin homology domain containing O1): score 0.30; CTD; 1 papers
- MRPS33 (mitochondrial ribosomal protein S33): score 0.30; CTD; 1 papers
- ZCCHC2 (zinc finger CCHC-type containing 2): score 0.30; CTD; 1 papers
- PACS1 (phosphofurin acidic cluster sorting protein 1): score 0.30; CTD; 1 papers
- FSTL5 (follistatin like 5): score 0.30; CTD; 1 papers
- STARD9 (StAR related lipid transfer domain containing 9): score 0.30; CTD; 1 papers
- LMAN2L (lectin, mannose binding 2 like): score 0.30; CTD; 1 papers
- NTNG2 (netrin G2): score 0.30; CTD; 1 papers
- DIXDC1 (DIX domain containing 1): score 0.30; CTD; 1 papers
- TPH2 (tryptophan hydroxylase 2): score 0.30; PSYGENET; 1 papers
- THSD7A (thrombospondin type 1 domain containing 7A): score 0.30; CTD; 1 papers
- NPAS4 (neuronal PAS domain protein 4): score 0.30; PSYGENET; 1 papers

Disease: Depression, Bipolar
UMLS: C0005587
